# vacuolar transmembrane transport

Organism: Homo sapiens
Source: Gene Ontology annotations
Aspect: biological process
Evidence codes: IBA biological aspect of ancestor; IDA direct assay; IMP mutant phenotype

The process in which a solute is transported from one side of the vacuolar membrane to the other.

Genes annotated directly (2):
- CTNS (cystinosin, lysosomal cystine transporter): involved in, IDA PMID:11689434; IBA
- SLC46A3 (solute carrier family 46 member 3): involved in, IMP PMID:26631267; IBA

Further genes annotated to more specific terms (11):
SLC17A9 MFSD1 AP3D1 SLC66A1LP SLC30A3 TMEM44 SLC45A1 SLC15A4 SLC30A2 SLC30A4 SLC66A1

Identifier: GO:0034486
Synonyms: vacuolar membrane transport
Parent terms: is a transmembrane transport
Child terms with annotated genes: amino acid transmembrane export from vacuole (4); zinc ion import into lysosome (4); purine nucleotide import into lysosome (1); transmembrane transport from lysosomal lumen to cytosol (2)
